GO term: adenine nucleotide transmembrane transporter activity
Species: Rattus norvegicus
Database: Gene Ontology annotations
Description: Enables the transfer of adenine nucleotides (AMP, ADP, and ATP) from one side of a membrane to the other.
Identifier: GO:0000295
Parent terms: is a purine nucleotide transmembrane transporter activity
Child terms with annotated genes: ATP transmembrane transporter activity (14); ADP transmembrane transporter activity (11); 3'-phosphoadenosine 5'-phosphosulfate transmembrane transporter activity (2); NAD transmembrane transporter activity (5); AMP transmembrane transporter activity (2); cyclic-GMP-AMP transmembrane transporter activity (3)
Aspect: molecular function
Evidence codes: IEA electronic annotation; ISO sequence orthology

Genes annotated directly (3):
- Slc25a23 (solute carrier family 25 member 23): enables, ISO
- Slc25a24 (solute carrier family 25 member 24): enables, IEA; ISO
- Slc25a5 (solute carrier family 25 member 5): enables, ISO

Further genes annotated to more specific terms (20):
Slc25a47 Slc25a5l1 Slc25a42 Panx1 Slc25a4 Slc35b3 Slc35b2 Slc25a31 Ankh Slc17a9 Slc25a41 Slc35b1 Slc25a51 Slc25a17 Slc25a52 Lrrc8a Slc25a51l1 Slc46a2 Slc25a25 Slc19a1
